COL4A6 (Homo sapiens): relations recorded in curated interaction databases

COL4A6 interacts with APP (IntAct/BioGRID/HPRD) [PMID 9136074, 21832049, 32814053]; C1QTNF1 (BioGRID) [PMID 33961781]; CD93 (HPRD) [PMID 1377218]; COL8A2 (BioGRID) [PMID 28514442]; DCN (HPRD) [PMID 10382266]; FBLN2 (HPRD) [PMID 7500359]; FKBP9 (IntAct/BioGRID) [PMID 28514442, 33961781]; FN1 (HPRD) [PMID 3997552]; HABP2 (HPRD) [PMID 1724753]; KLK6 (IntAct) [PMID 12878203]; LAIR2 (BioGRID) [PMID 33961781]; MAGEA6 (BioGRID) [PMID 32296183]; MATN2 (HPRD) [PMID 12180907]; MMP2 (IntAct/BioGRID) [PMID 28514442]; MMP9 (HPRD) [PMID 9878537]; NOTCH1 (IntAct/BioGRID) [PMID 27229929]; OSM (IntAct/BioGRID/HPRD) [PMID 11711546, 25241761]; P4HA1 (BioGRID) [PMID 33961781]; PLOD1 (IntAct/BioGRID) [PMID 28514442, 33961781]; PLOD3 (BioGRID) [PMID 33961781]; SERPINE2 (HPRD) [PMID 8006028]; SUMF1 (BioGRID) [PMID 26344197]; TGOLN2 (BioGRID) [PMID 35696571]; VHL (BioGRID) [PMID 21942715].
COL4A6 is in a complex with COL4A5 (IntAct) [PMID 1916105, 14681455, 17876790].